# H3K4me3_H9 (part 2 of 3)

Organism: Homo sapiens
Source: Harmonizome dataset Roadmap Epigenomics Histone Modification Site Profiles
Set type: histone modification site profile
Association: gene-histone modification site profile associations by modification of histone near gene in cell or tissue
Measurement: histone DNA-binding by ChIP-seq

Genes, continued:
GTPBP8, GTSE1, GTSE1-DT, GUCD1, GUCY1A2, GUF1, GUSBP1, GUSBP2, GUSBP4, GUSBP5, GXYLT1, GXYLT2, H2AC11, H2AC13, H2AC14, H2AC15, H2AC16, H2AC18, H2AC19, H2AC20, H2AC8, H2AZ1, H2AZ2, H2BC11, H2BC13,
H2BC14, H2BC18, H2BC20P, H2BC21, H2BC26, H2BC5, H2BC6, H2BC8, H2BC9, H3C10, H3C6, H3C8, H4C14, H4C15, H4C8, H6PD, HACD1, HACD2, HACD4, HACL1, HADHA, HADHB, HAGH, HAND2, HAND2-AS1,
HAP1, HAPLN3, HAPSTR1, HAR1B, HARBI1, HARS1, HARS2, HAS2, HASPIN, HAUS2, HAUS5, HAUS8, HAX1, HBEGF, HBM, HBP1, HBS1L, HCCS, HCFC1, HCFC2, HCG11, HCK, HCN2, HCRTR1, HDAC1,
HDAC11, HDAC3, HDAC4, HDAC6, HDAC7, HDAC8, HDAC9, HDGFL3, HDHD2, HDHD5-AS1, HDIP1, HDLBP, HDX, HEATR1, HEATR5A, HEATR5B, HEATR6, HEBP1, HEBP2, HECTD1, HECTD2, HECTD3, HELB, HELLS, HELQ,
HELT, HELZ2, HENMT1, HERC1, HERC2P2, HERC3, HERC5, HERPUD2, HES1, HES2, HES4, HES6, HEXA, HEXA-AS1, HEXD, HEY1, HEYL, HFE, HFM1, HGS, HHIPL1, HIBADH, HIC2, HIGD1A, HIGD2A,
HIGD2B, HILPDA, HINFP, HINT2, HINT3, HIP1, HIP1R, HIPK2, HIPK3, HIRA, HLA-L, HLCS, HLF, HMBOX1, HMCES, HMCN1, HMGA2, HMGB2, HMGCL, HMGCLL1, HMGN1, HMGN2, HMGN4, HMGXB3, HMMR,
HMSD, HMX1, HMX2, HNMT, HNRNPA1L2, HNRNPA1P10, HNRNPA2B1, HNRNPA3, HNRNPD, HNRNPDL, HNRNPH2, HNRNPH3, HNRNPKP3, HNRNPUL2, HNRNPUL2-BSCL2, HOATZ, HOMEZ, HOOK3, HORMAD2, HOXA13, HOXA4, HOXA6, HOXA7, HOXB1, HOXB13,
HOXB9, HOXC13, HOXD10, HOXD13, HOXD9, HP1BP3, HPCA, HPGD, HPS4, HPS5, HPSE, HRAS, HRC, HRH2, HRH3, HS1BP3, HS2ST1, HS3ST2, HS6ST3, HSBP1L1, HSCB, HSD11B1L, HSD11B2, HSD17B11, HSD17B14,
HSD3B7, HSD52, HSDL2, HSF1, HSP90AA1, HSP90B1, HSPA12A, HSPA12B, HSPA13, HSPA14, HSPA4, HSPA4L, HSPA5, HSPA6, HSPA8, HSPB6, HSPH1, HTATIP2, HTATSF1, HTR1B, HTR1E, HTR2C, HTR3A, HTR5A, HTR6,
HTR7P1, HTRA2, HTRA3, HTT, HTT-AS, HUS1, HUWE1, HYAL3, HYCC2, HYDIN, HYI, HYKK, HYOU1, IAH1, IARS1, IBA57, IBTK, ICA1L, ICAM1, ICAM3, ICE2, IDE, IDH3A, IDH3B, IDH3G,
IDI1, IDNK, IDS, IDUA, IFFO2, IFI27L1, IFI27L2, IFI6, IFIH1, IFIT1, IFIT5, IFNAR1, IFNLR1, IFT122, IFT172, IFT20, IFT22, IFT27, IFT38, IFT52, IFT54, IFT56, IFT70A, IFT70B, IFT74,
IFT81, IFT88, IFTAP, IGF1R, IGF2BP1, IGFBP6, IGFBP7, IGHMBP2, IGLON5, IGSF9, IHH, IK, IKBKB, IKZF3, IKZF5, IL10RA, IL10RB, IL11RA, IL12A, IL13RA1, IL15, IL17RA, IL17RB, IL17RC, IL17RE,
IL1RAP, IL4I1, IL4R, IL6, IL6R, IL6ST, ILDR1, ILDR2, ILF2, ILK, ILKAP, IMMP1L, IMPA1, IMPDH1, ING2, ING3, ING4, ING5, INHBB, INIP, INKA1, INKA2, INO80, INO80B, INO80B-WBP1,
INO80E, INPP4B, INPP5B, INPP5F, INPP5J, INPP5K, INSIG1, INSR, INSYN2A, INTS10, INTS11, INTS12, INTS13, INTS14, INTS15, INTS2, INTS3, INTS4, INTS5, INTS6, INTS8, INTS9, INVS, IP6K1, IP6K3,
IPPK, IQCB1, IQGAP2, IQGAP3, IQSEC1, IQSEC3, IQUB, IRAG1-AS1, IRAK1, IRAK1BP1, IRAK2, IRAK3, IRAK4, IREB2, IRF2BP1, IRF7, IRF8, IRF9, IRGQ, IRS4, IRX6, ISCA1, ISG15, ISG20, ISG20L2,
ISL1, ISLR2, ISM2, ISOC1, ISOC2, IST1, ISY1, ISY1-RAB43, ISYNA1, ITFG1, ITGA1, ITGA2, ITGA3, ITGA8, ITGA9, ITGB1, ITGB1BP1, ITGB3BP, ITGB4, ITGB5, ITGB8, ITIH5, ITM2B, ITPKC, ITPR1,
ITPR3, ITSN1, ITSN2, IWS1, IZUMO1, JADE2, JAK1, JAK2, JAK3, JAKMIP2, JARID2, JAZF1-AS1, JCAD, JMJD4, JMJD6, JMJD7, JMJD7-PLA2G4B, JOSD1, JOSD2, JPH1, JPH2, JPH3, JPT2, JPX, JRK,
JRKL, JUN, JUNB, KANK1, KANK2, KANK3, KANSL1L, KAT2A, KAT5, KAT6A, KAT7, KATNAL1, KATNAL2, KATNB1, KATNIP, KAZN, KBTBD11, KBTBD3, KBTBD4, KBTBD6, KBTBD8, KCNA1, KCNA3, KCNA4, KCNA5,
KCNAB2, KCNAB3, KCNB2, KCNC2, KCND1, KCND2, KCNE3, KCNE5, KCNG1, KCNG3, KCNH1, KCNH6, KCNH7, KCNIP2, KCNIP4, KCNJ10, KCNJ11, KCNJ2, KCNJ3, KCNJ4, KCNJ5, KCNJ6, KCNJ8, KCNK10, KCNK12,
KCNK13, KCNK3, KCNMA1, KCNN2, KCNQ1, KCNQ3, KCNQ5, KCNS1, KCNS2, KCNS3, KCNT1, KCNT2, KCNV1, KCP, KCTD10, KCTD13, KCTD15, KCTD16, KCTD18, KCTD19, KCTD21, KCTD3, KCTD5, KCTD6, KCTD7,
KDELR2, KDELR3, KDM1B, KDM2A, KDM4D, KDM6A, KDM7A, KGD4, KHDC4, KHDRBS1, KHDRBS2, KHDRBS3, KHK, KIAA0040, KIAA0319, KIAA0513, KIAA0825, KIAA0930, KIAA1143, KIAA1217, KIAA1328, KIAA1549, KIAA1586, KIAA1755, KIAA1958,
KICS2, KIDINS220, KIF11, KIF13A, KIF13B, KIF14, KIF15, KIF17, KIF18B, KIF19, KIF20A, KIF20B, KIF21B, KIF23, KIF24, KIF27, KIF3A, KIF3B, KIF3C, KIF4A, KIF4B, KIF5A, KIF5B, KIF6, KIF9,
KIFAP3, KIFC2, KIFC3, KIRREL2, KIZ, KL, KLC1, KLC4, KLF10, KLF11, KLF14, KLF15, KLF16, KLF3, KLF4, KLHDC1, KLHDC10, KLHDC3, KLHDC4, KLHDC7A, KLHDC8A, KLHDC9, KLHL12, KLHL18, KLHL2,
KLHL22, KLHL23, KLHL26, KLHL27, KLHL32, KLHL33, KLHL36, KLHL4, KLHL42, KLHL5, KLHL9, KLK13, KLK7, KLK8, KLRG2, KMT2A, KMT2C, KMT5B, KNDC1, KPNA3, KPNA4, KPNB1, KPTN, KRABD3, KRABD4,
KRAS, KRCC1, KREMEN1, KREMEN2, KRIT1, KRT10-AS1, KRT222, KRT7, KRT8, KRTCAP3, KTN1, KTN1-AS1, KY, KYAT1, L1CAM, L2HGDH, LACC1, LACTB, LACTB2, LAD1, LAMA2, LAMA3, LAMA5, LAMB2, LAMC1,
LAMC2, LAMC3, LAMP3, LAMTOR3, LAMTOR4, LAMTOR5, LANCL1, LARGE1, LARP1, LARP7, LARS1, LARS2, LASP1, LATS1, LBH, LCA5, LCLAT1, LCMT1, LCMT2, LCN10, LCOR, LCORL, LCP1, LCTL, LDAF1,
LDHC, LDHD, LDLRAD3, LEMD2, LENG1, LEO1, LEPR, LEPROT, LETM1, LETM2, LETMD1, LGALSL, LGI2, LGI3, LGI4, LGR5, LGR6, LHCGR, LHFPL1, LHFPL2, LHFPL5, LHFPL6, LHPP, LHX2, LHX4,
LHX5, LHX9, LIAT1, LIG1, LIG4, LIMA1, LIMCH1, LIMD1, LIMK2, LIMS1, LIN52, LIN54, LIN7B, LIN7C, LIN9, LINC00051, LINC00092, LINC00115, LINC00240, LINC00261, LINC00265, LINC00336, LINC00339, LINC00467, LINC00471,
LINC00475, LINC00482, LINC00485, LINC00526, LINC00612, LINC00652, LINC00685, LINC00862, LINC01465, LINC02381, LINC02716, LINC02872, LINC02913, LINC03042, LINGO1, LINGO3, LINS1, LIPG, LIPT1, LIPT2, LLGL1, LLGL2, LLPH, LMAN1, LMAN2L,
LMBRD1, LMBRD2, LMF1, LMNTD2, LMTK1, LNPEP, LNPK, LOC100128164, LOC100128398, LOC100130093, LOC100130238, LOC100130451, LOC100130691, LOC100130950, LOC100130987, LOC100131347, LOC100131496, LOC100131655, LOC100132352, LOC100133091, LOC100134868, LOC100192426, LOC100240735, LOC100268168, LOC100270746,
LOC100287015, LOC100287042, LOC100287944, LOC100288069, LOC100288842, LOC100288846, LOC100288974, LOC100289361, LOC100289495, LOC100289511, LOC100294362, LOC100499484, LOC100505622, LOC100505715, LOC100506083, LOC100506207, LOC100506368, LOC100506469, LOC100507462, LOC100507564, LOC100507634, LOC148413, LOC148709, LOC150776, LOC154761,
LOC155060, LOC200726, LOC220729, LOC257396, LOC283194, LOC283683, LOC283922, LOC284023, LOC284395, LOC285074, LOC285626, LOC286189, LOC339529, LOC339803, LOC339874, LOC344967, LOC374443, LOC375196, LOC389033, LOC389247, LOC389705, LOC391322, LOC392232, LOC400548, LOC400940,
LOC401052, LOC439994, LOC440173, LOC440434, LOC440461, LOC441242, LOC554206, LOC642361, LOC642852, LOC643201, LOC643542, LOC643770, LOC643923, LOC644145, LOC644554, LOC644656, LOC645166, LOC645513, LOC646626, LOC646762, LOC646999, LOC647323, LOC654342, LOC727710, LOC728024,
LOC728323, LOC728613, LOC728743, LOC728752, LOC729966, LOC730102, LOXL4, LPAR1, LPAR2, LPAR3, LPAR4, LPCAT2, LPCAT3, LPCAT4, LPIN3, LPP, LPP-AS2, LPXN, LRCH1, LRCH2, LRCH3, LRFN5, LRGUK, LRIF1, LRIG2,
LRIG3, LRP1, LRP10, LRP11, LRP3, LRP6, LRPAP1, LRR1, LRRC1, LRRC14, LRRC15, LRRC20, LRRC25, LRRC28, LRRC32, LRRC34, LRRC36, LRRC4, LRRC40, LRRC41, LRRC42, LRRC47, LRRC52, LRRC57, LRRC58,
LRRC71, LRRC75A, LRRC75B, LRRC8A, LRRC8B, LRRC8C, LRRCC1, LRRFIP1, LRRFIP2, LRRIQ1, LRRIQ3, LRRK1, LRRK2, LRRTM3, LRTM2, LRTOMT, LRWD1, LSAMP, LSG1, LSM1, LSM14B, LSM3, LSM7, LSR, LSS,
LTA4H, LTAP1, LTBP1, LTBP3, LTBR, LTO1, LTV1, LUZP2, LVRN, LXN, LY6H, LY6S-AS1, LY75, LY75-CD302, LYAR, LYRM1, LYRM2, LYRM4, LYRM9, LYSET, LYSMD1, LYSMD2, LYSMD3, LYST, LZTFL1,
LZTR1, M1AP, M6PR, MACC1, MACF1, MACROD1, MACROD2, MACROH2A1, MAD2L1, MAD2L1BP, MAD2L2, MAEA, MAFG, MAFG-AS1, MAGEH1, MAGEL2, MAGI2, MAGI3, MAGOH, MAIP1, MAK16, MALT1, MAN1A1, MAN1A2, MAN1B1,
MAN1C1, MAN2B2, MAN2C1, MANBA, MANBAL, MANEA, MANEAL, MANF, MAOB, MAP1LC3C, MAP2, MAP2K5, MAP2K7, MAP3K10, MAP3K13, MAP3K14, MAP3K15, MAP3K20, MAP3K3, MAP3K4, MAP3K5, MAP3K6, MAP3K7, MAP3K8, MAP4K2,
MAP4K5, MAP6, MAP6D1, MAP9, MAPDA, MAPK1, MAPK11, MAPK3, MAPK8IP2, MAPK8IP3, MAPK9, MAPKAP1, MAPKAPK2, MAPKAPK3, MAPKBP1, MAPRE3, MARCHF10, MARCHF11, MARCHF2, MARCHF3, MARCHF4, MARCHF5, MARCHF6, MARCKS, MAST2,
MASTL, MATCAP1, MATCAP2, MATK, MATN2, MATN3, MAVS, MAX, MAZ, MBD4, MBD5, MBNL2, MBNL3, MBOAT1, MBOAT2, MBP, MBTD1, MBTPS1, MCCC2, MCEE, MCF2L, MCF2L2, MCHR2, MCM3, MCM4,
MCM8, MCMBP, MCMDC2, MCPH1, MCRIP1, MCRS1, MCTP1, MCTS1, MCTS2, MCUB, MDFI, MDGA1, MDGA2, MDH1, MDH2, MDP1, MEA1, MEAF6, MECP2, MED1, MED10, MED11, MED12, MED13, MED13L,
MED14, MED15, MED16, MED18, MED19, MED20, MED23, MED26, MED28, MED29, MED30, MED6, MED7, MED8, MED9, MEDAG, MEF2A, MEF2B, MEGF10, MEGF9, MEIOB, MEIOC, MELTF-AS1, MEOX2, MERTK,
MET, METAP1D, METAP2, METRNL, METTL1, METTL13, METTL15, METTL16, METTL17, METTL18, METTL23, METTL24, METTL25, METTL26, METTL27, METTL2A, METTL4, METTL6, METTL9, MEX3A, MEX3B, MFAP3, MFAP3L, MFAP4, MFN1,
MFN2, MFSD1, MFSD12, MFSD2B, MFSD6, MFSD6L, MGAT1, MGAT2, MGAT4A, MGC16275, MGC72080, MGLL, MGME1, MGMT, MGST3, MIA3, MIB1, MIB2, MICAL2, MICAL3, MICOS10, MICOS10-NBL1, MICOS13, MID1, MIEF1,
MIER1, MIF, MIF4GD, MIGA1, MIGA2, MIMS1, MIMS2, MINAR1, MINDY4, MINK1, MIOS, MIPEP, MIPOL1, MIR100HG, MIR1181, MIR1204, MIR1247, MIR1258, MIR129-2, MIR1292, MIR142, MIR1470, MIR150, MIR155HG, MIR184,
MIR193A, MIR200C, MIR203A, MIR210HG, MIR2110, MIR212, MIR219A2, MIR219B, MIR2682, MIR301B, MIR3153, MIR3180-5, MIR3184, MIR3189, MIR31HG, MIR320A, MIR34B, MIR3621, MIR3652, MIR3654, MIR3661, MIR3665, MIR372, MIR3936HG, MIR423,
MIR425, MIR4453, MIR4453HG, MIR4470, MIR4497, MIR4519, MIR4523, MIR4540, MIR4634, MIR4645, MIR4651, MIR4664, MIR4665, MIR4687, MIR4697, MIR4707, MIR4710, MIR4726, MIR4767, MIR564, MIR574, MIR596, MIR636, MIR647, MIR718,
MIR760, MIR762, MIR9-1HG, MIR92B, MIR933, MIRLET7I, MIS18A, MIS18BP1, MISO1, MITD1, MITF, MIXL1, MKNK1, MKRN2, MLF1, MLKL, MLLT11, MLLT3, MLPH, MLX, MLYCD, MMAA, MMAB, MMADHC, MMD2,
MMGT1, MMP16, MMP19, MMP24, MMP25, MMP28, MMS19, MMS22L, MMUT, MN1, MNS1, MNX1, MOAP1, MOB1A, MOB3C, MOCOS, MOCS1, MOCS2, MOCS3, MOGAT1, MON1B, MON2, MORN1, MORN2, MORN5,
MOSMO, MOSPD2, MOXD1, MPC1, MPDU1, MPHOSPH10, MPHOSPH6, MPI, MPLKIP, MPP1, MPP3, MPPED1, MPRIP, MPST, MPV17, MPZL1, MPZL3, MRAP2, MRE11, MRFAP1, MRGPRF, MRM2, MRM3, MRNIP, MROH8,
MRPL1, MRPL11, MRPL13, MRPL14, MRPL15, MRPL19, MRPL2, MRPL21, MRPL23, MRPL24, MRPL27, MRPL30, MRPL32, MRPL37, MRPL38, MRPL39, MRPL45P2, MRPL46, MRPL47, MRPL49, MRPL55, MRPL57, MRPL58, MRPL9, MRPS10,
MRPS11, MRPS12, MRPS14, MRPS15, MRPS16, MRPS17, MRPS18A, MRPS18C, MRPS2, MRPS23, MRPS24, MRPS27, MRPS28, MRPS33, MRPS6, MRPS7, MRPS9, MRRF, MRTFA, MRTFB, MSANTD4, MSH3, MSI1, MSL1, MSL2,
MSRA, MSRB3, MSTO1, MSTO2P, MSX2P1, MT1A, MT1DP, MT1E, MT1JP, MT1L, MT1M, MT3, MTAP, MTARC2, MTBP, MTCH1, MTCH2, MTCP1, MTERF1, MTERF2, MTERF3, MTERF4, MTF1, MTFR1, MTFR1L,
MTFR2, MTG1, MTG2, MTHFD2L, MTHFR, MTIF2, MTIF3, MTM1, MTMR1, MTMR10, MTMR11, MTMR14, MTMR4, MTMR7, MTMR9, MTNAP1, MTNR1A, MTNR1B, MTPAP, MTR, MTRES1, MTREX, MTRF1, MTRF1L, MTRFR,
MTRR, MTSS2, MTUS1, MTX1, MTX2, MTX3, MUL1, MUTYH, MVB12A, MVB12B, MVD, MVK, MX1, MXD1, MXD3, MXD4, MYBBP1A, MYBL1, MYCBP, MYCBPAP, MYH10, MYH14, MYH7B, MYL12A, MYL6B,
MYL9, MYLK, MYLK-AS1, MYNN, MYO15B, MYO1D, MYO5A, MYO9A, MYO9B, MYOCD, MYOF, MYOM3, MYORG, MYRF, MYRIP, MYZAP, MZT1, MZT2B, N4BP2, N4BP2L2, NAA25, NAA35, NAA38, NAA40, NAA50,
NAA60, NAA80, NAALAD2, NAB1, NABP1, NABP2, NACAD, NADSYN1, NAIF1, NALF1, NALF2, NAMPT, NANOS1, NANP, NANS, NAP1L2, NAP1L5, NAPEPLD, NAPG, NAPRT, NARS1, NARS2, NAT10, NAT9, NATD1,
NAXE, NBAS, NBEAL1, NBPF1, NBR1, NBR2, NCAN, NCAPD2, NCAPD3, NCAPG, NCAPH, NCAPH2, NCBP1, NCBP2, NCCRP1, NCK1, NCK2, NCKIPSD, NCLN, NCMAP, NCOA3, NCS1, NCSTN, NDC80, NDFIP2,
NDOR1, NDP, NDRG1, NDST2, NDUFA1, NDUFA10, NDUFA11, NDUFA12, NDUFA13, NDUFA2, NDUFA5, NDUFA6, NDUFA7, NDUFA8, NDUFA9, NDUFAF1, NDUFAF2, NDUFAF3, NDUFAF4, NDUFAF8, NDUFB1, NDUFB11, NDUFB3, NDUFB4, NDUFB5,
NDUFB9, NDUFS1, NDUFS3, NDUFS4, NDUFS8, NDUFV1, NDUFV3, NEBL, NECAB1, NECAB2, NECAB3, NECAP1, NECAP2, NECTIN3, NEDD4, NEDD4L, NEDD8, NEDD8-MDP1, NEFL, NEIL2, NEIL3, NEK1, NEK11, NEK2, NEK4,
NEK9, NELFB, NEMP1, NEMP2, NENF, NEO1, NEU1, NEU3, NEURL1, NEURL1B, NEURL2, NEURL3, NEURL4, NEUROG3, NEXMIF, NEXN, NFASC, NFATC1, NFATC2, NFATC3, NFE2, NFIA, NFIC, NFKB1, NFKBIB,
NFKBIZ, NFRKB, NFS1, NFX1, NFXL1, NFYA, NGDN, NGF, NGLY1, NGRN, NHEJ1, NHLRC1, NHLRC4, NHSL2, NICN1, NICOL1, NID2, NIF3L1, NIFK, NINL, NIP7, NIPA2, NIPAL1, NIPAL4, NIPBL,
NIPSNAP3A, NIPSNAP3B, NISCH, NIT1, NIT2, NKAIN1, NKAIN3, NKAPD1, NKD1, NKIRAS1, NKIRAS2, NKRF, NKX2-1, NKX3-1, NLK, NLN, NLRP14, NLRX1, NMBR, NMD3, NME1, NME4, NME5, NME6, NME7,
NME9, NMNAT1, NMRK1, NMT1, NMU, NMUR1, NNAT, NOAZFP, NOD1, NODAL, NOG, NOL3, NOL4, NOL4L, NOL6, NOL7, NOL8, NOP16, NOP2, NOP9, NOSIP, NOTCH1, NOVA1, NOVA2, NOXA1,
NPAS2, NPAS3, NPAS4, NPAT, NPB, NPC1, NPC2, NPFFR1, NPHP3, NPHP3-ACAD11, NPHP3-AS1, NPHP4, NPHS2, NPL, NPM2, NPNT, NPPC, NPTX1, NPTXR, NPY2R, NPY4R, NPY5R, NQO1, NR1D2, NR2C2,
NR2F6, NRBP1, NRBP2, NRCAM, NRF1, NRG1, NRG3, NRGN, NRIP1, NRIP3, NRK, NRM, NRN1, NRROS, NRSN1, NSA2, NSD1, NSL1, NSMCE1, NSMCE2, NSMCE3, NSUN2, NSUN3, NSUN5P1, NT5C1A,
NT5C3A, NT5C3B, NT5DC3, NTAQ1, NTF3, NTHL1, NTPCR, NTRK3, NTS, NTSR1, NTSR2, NUB1, NUBP1, NUBP2, NUBPL, NUCB2, NUDCD1, NUDCD2, NUDT11, NUDT12, NUDT14, NUDT16, NUDT16L1, NUDT16L2P, NUDT17,
NUDT18, NUDT19, NUDT2, NUDT21, NUDT22, NUDT5, NUDT6, NUDT8, NUDT9, NUF2, NUFIP1, NUMA1, NUMB, NUMBL, NUP133, NUP160, NUP188, NUP210, NUP214, NUP50, NUP54, NUP62, NUP62CL, NUP85, NUP88,
NUP93, NUP98, NUS1, NUSAP1, NUTF2, NVL, NWD2, NXF1, NXNL2, NXPH2, NXPH4, NXT1, NYAP1, OAF, OAS3, OAT, OBI1, OCA2, OCEL1, OCIAD1, ODAD2, ODAD4, ODC1, ODF2, ODF2L,
ODR4, OFD1, OGFOD1, OGFOD3, OGG1, OIP5, OLFML2B, OPA3, OPHN1, OPLAH, OPN4, OPRD1, OPRK1, OPRL1, OPRM1, OPTN, OR2L13, ORAI2, ORAI3, ORC1, ORC2, ORC3, ORC5, ORC6, ORMDL1,
ORMDL2, ORMDL3, OS9, OSBP2, OSBPL11, OSBPL1A, OSBPL6, OSBPL8, OSCP1, OSGEPL1, OSGIN1, OSMR, OSTC, OSTF1, OSTM1, OTOP3, OTP, OTUB2, OTUD1, OTUD4, OTUD5, OTUD6B, OTULIN, OTULINL, OTX1,
OVCA2, OVOL2, OXA1L, OXCT2, OXGR1, OXLD1, OXNAD1, OXSM, OXSR1, P2RX2, P2RY2, P2RY6, P3H4, P4HA2, P4HA3, P4HB, PABIR1, PABPC1L2A, PACRG, PACRGL, PACS1, PACS2, PACSIN1, PACSIN3, PADI2,
PAF1, PAFAH2, PAG1, PAH, PAICS, PAIP2B, PAK1IP1, PAK5, PAK6-AS1, PALB2, PALD1, PALM2AKAP2, PALS1, PAM, PAN2, PAN3, PANX2, PAOX, PAPLN, PAPOLA, PAPOLB, PAPSS1, PAQR3, PAQR5, PAQR8,
PAQR9, PARD3, PARD3B, PARD6B, PARG, PARK7, PARP14, PARP15, PARP16, PARP9, PARPBP, PARS2, PARVA, PASK, PATJ, PATL1, PAX7, PAXBP1, PAXBP1-AS1, PAXIP1, PBX3, PC, PCBD2, PCBP1, PCBP4,
PCCA, PCDH7, PCDH8, PCDH9, PCDHA10, PCDHAC1, PCDHAC2, PCDHB1, PCDHB14, PCDHB15, PCDHGB1, PCDHGB4, PCDHGB6, PCDHGC4, PCED1A, PCGF1, PCGF3, PCGF5, PCIF1, PCLO, PCMTD1, PCNP, PCNT, PCNX2, PCOLCE2,
PCOTH, PCP4L1, PCSK7, PCYOX1, PCYOX1L, PCYT1A, PDAP1, PDCD10, PDCD11, PDCD2, PDCD2L, PDCD4, PDCD5, PDCD6, PDCD6IP, PDCD7, PDCL3, PDE1C, PDE3A, PDE3B, PDE4A, PDE4B, PDE4DIP, PDE6D, PDE7A,
PDE8B, PDE9A, PDGFC, PDGFD, PDGFRB, PDHA1, PDHB, PDHX, PDIA3, PDIK1L, PDK3, PDK4, PDLIM3, PDLIM4, PDSS1, PDSS2, PDXDC1, PDXDC2P-NPIPB14P, PDZD11, PDZD7, PDZD8, PDZD9, PDZRN3, PEAK1, PEAK3,
PECR, PEG10, PELO, PEMT, PEPD, PER2, PES1, PET100, PEX1, PEX11A, PEX11G, PEX12, PEX13, PEX16, PEX26, PEX3, PEX39, PEX5L, PEX7, PFAS, PFDN1, PFDN2, PFDN5, PFKFB2, PFKFB4,
PFKL, PFKM, PFKP, PFN1, PFN4, PGAM5, PGAP2, PGAP3, PGAP6, PGBD2, PGBD4, PGCKA1, PGF, PGGHG, PGGT1B, PGLS, PGM2, PGM2L1, PGM5, PHACTR3, PHAF1, PHB1, PHETA1, PHF11, PHF14,
PHF19, PHF20L1, PHF24, PHF5A, PHF7, PHKA1, PHKA2, PHKB, PHLDA2, PHOSPHO1, PHOSPHO2, PHOSPHO2-KLHL23, PHRF1, PHTF1, PHYHIP, PHYHIPL, PI4KA, PIAS2, PIAS3, PIAS4, PIBF1, PID1, PIEZO1, PIF1, PIGA,
PIGB, PIGC, PIGF, PIGG, PIGH, PIGK, PIGM, PIGP, PIGV, PIGX, PIH1D1, PIK3AP1, PIK3CA, PIK3R1, PIK3R2, PIK3R5, PIKFYVE, PILRB, PIMREG, PIN4, PINX1, PIP5K1B, PISD, PITHD1, PITPNB,
PITPNC1, PITRM1, PIWIL2, PJA2, PKD1, PKD2L2, PKDCC, PKHD1L1, PKIB, PKMYT1, PKN1, PKN2, PKNOX1, PKP1, PKP2, PKP3, PLA2G4A, PLA2G4C, PLA2R1, PLAAT1, PLAAT5, PLAC9, PLAG1, PLAGL2, PLAT,
PLBD1, PLCB1, PLCE1, PLCG2, PLCL1, PLCL2, PLCXD1, PLCXD2, PLD1, PLD3, PLEK2, PLEKHA1, PLEKHA2, PLEKHB1, PLEKHD1, PLEKHF2, PLEKHH1, PLEKHH2, PLEKHM1P1, PLEKHM2, PLEKHM3, PLEKHO1, PLGRKT, PLIN5, PLK2,
PLK3, PLK4, PLLP, PLOD1, PLOD3, PLPBP, PLPP4, PLPPR3, PLPPR4, PLPPR5, PLTP, PLXNA2, PLXNA3, PLXNA4, PLXND1, PM20D2, PMAIP1, PMEL, PML, PMM1, PMM2, PMS2, PMS2P1, PMS2P3, PMS2P4,
PMS2P5, PMVK, PNISR, PNKD, PNKP, PNMA2, PNMA3, PNMA8A, PNMA8B, PNMT, PNO1, PNPLA4, PNPO, PNRC2, POC1A, POC5, POFUT2, POFUT3, POGK, POGLUT3, POLA1, POLA2, POLB, POLD2, POLD3,
POLD4, POLDIP2, POLDIP3, POLE3, POLE4, POLG, POLH, POLL, POLM, POLQ, POLR1A, POLR1C, POLR1E, POLR1H, POLR2D, POLR2F, POLR2I, POLR2J, POLR2J2, POLR2J3, POLR2J4, POLR2K, POLR3C, POLR3D, POLR3E,
POLR3F, POLR3GL, POLR3K, POM121L2, POMC, POMK, POMP, POMT2, POMZP3, PON1, PON2, POP1, POP4, POPDC1, POPDC3, POR, PORCN, POT1, POTEF, POU2AF3, POU2F1, POU2F2, POU4F3, PP14571, PPA1,
PPARA, PPARGC1A, PPAT, PPCDC, PPCS, PPDPF, PPFIA1, PPFIA2, PPFIA3, PPFIBP2, PPHLN1, PPIB, PPID, PPIEL, PPIF, PPIH, PPIL3, PPIL4, PPIL6, PPM1F, PPM1L, PPM1M, PPME1, PPP1CC, PPP1R12C,
PPP1R13B, PPP1R14C, PPP1R1A, PPP1R21, PPP1R26, PPP1R37, PPP1R3C, PPP1R3D, PPP1R3F, PPP1R3G, PPP1R42, PPP1R7, PPP1R9B, PPP2R1B, PPP2R2C, PPP2R3A, PPP2R3B, PPP2R3C, PPP2R5A, PPP2R5B, PPP3CA, PPP3CB, PPP3CC, PPP4R1, PPP4R1L,
PPP4R2, PPP4R3A, PPP4R4, PPP5C, PPP6R3, PPT1, PPWD1, PQBP1, PRAC2, PRAF2, PRC1, PRCC, PRCP, PRDM1, PRDM10, PRDM10-DT, PRDM14, PRDM2, PRDM4, PRDX5, PRDX6, PRELID1, PRELID2, PRELID3B, PRELP,
PREP, PREPL, PREX1, PREX2, PRICKLE1, PRICKLE2, PRIM2, PRIMA1, PRKAA1, PRKAA2, PRKAB1, PRKAB2, PRKACA, PRKACB, PRKAG1, PRKAR2A, PRKCH, PRKCQ, PRKCSH, PRKD1, PRKDC, PRKN, PRKRA, PRKRIP1, PRLHR,
PRMT2, PRMT3, PRMT5, PRMT7, PRMT9, PROCR, PROK2, PRORP, PROSER2, PRPF3, PRPF38A, PRPF4, PRPF40B, PRPF8, PRPS2, PRPSAP2, PRR11, PRR14, PRR15L, PRR19, PRR29, PRR35, PRR5, PRR5-ARHGAP8, PRRG1,
PRRG3, PRRG4, PRRT1, PRRT2, PRRT3, PRRT4, PRRX2, PRSS12, PRSS22, PRSS35, PRTFDC1, PRTG, PRUNE2, PRX, PRXL2A, PRXL2B, PRXL2C, PSAT1, PSD2, PSD3, PSIP1, PSKH1, PSKH2, PSMA2, PSMA3,
PSMA5, PSMA6, PSMA7, PSMA8, PSMB7, PSMC3IP, PSMC4, PSMC5, PSMD10, PSMD13, PSMD14, PSMD2, PSMD3, PSMD5, PSME1, PSME3, PSME3IP1, PSMG1, PSMG3, PSORS1C2, PSPH, PSRC1, PTBP3, PTCD1, PTCD2,
PTCD3, PTCH2, PTCHD4, PTDSS1, PTER, PTF1A, PTGDS, PTGER2, PTGER3, PTGES2, PTGFRN, PTGIS, PTGR2, PTGS1, PTGS2, PTH2R, PTK2, PTMS, PTOV1, PTPA, PTPDC1, PTPN1, PTPN13, PTPN14, PTPN18,
PTPN2, PTPN23, PTPN5, PTPRD, PTPRE, PTPRJ, PTPRR, PTRH1, PTRH2, PTRHD1, PTTG1IP, PUDP, PUM3, PURA, PURB, PURG, PUS1, PUS3, PUS7L, PWP1, PWWP2A, PWWP2B, PXK, PXMP4, PXYLP1,
PYCR2, PYGB, PYGL, PYROXD1, PYROXD2, QARS, QDPR, QKI, QNG1, QPCT, QPCTL, QRFPR, QRSL1, QSER1, QSOX1, QTGAL, QTMAN, QTRT2, R3HCC1, RAB11B, RAB11FIP2, RAB11FIP3, RAB11FIP4, RAB11FIP5, RAB15,
RAB18, RAB1A, RAB1B, RAB20, RAB21, RAB22A, RAB23, RAB24, RAB27A, RAB27B, RAB28, RAB2B, RAB30, RAB33A, RAB34, RAB35, RAB37, RAB38, RAB3A, RAB3IL1, RAB40B, RAB4B, RAB4B-EGLN2, RAB5A, RAB5C
